Organism: Homo sapiens
Source: miEAA, GO Annotations indirect mature

microRNAs (114):
- hsa-miR-526b-3p
- hsa-miR-1470
- hsa-miR-877-5p
- hsa-miR-769-5p
- hsa-miR-1182
- hsa-miR-4286
- hsa-miR-106a-5p
- hsa-miR-6875-3p
- hsa-miR-196a-5p
- hsa-miR-5088-3p
- hsa-miR-4499
- hsa-miR-7113-3p
- hsa-miR-6883-5p
- hsa-miR-33b-5p
- hsa-miR-7106-5p
- hsa-miR-1252-5p
- hsa-miR-4728-5p
- hsa-miR-4722-5p
- hsa-miR-670-5p
- hsa-miR-642a-5p
- hsa-miR-4685-3p
- hsa-miR-762
- hsa-miR-193a-3p
- hsa-miR-519b-3p
- hsa-miR-6845-3p
- hsa-miR-106b-5p
- hsa-miR-4667-3p
- hsa-miR-3192-5p
- hsa-miR-6867-3p
- hsa-miR-200c-3p
- hsa-miR-6785-5p
- hsa-miR-4463
- hsa-miR-96-5p
- hsa-miR-6817-3p
- hsa-miR-331-3p
- hsa-miR-20a-5p
- hsa-miR-6885-3p
- hsa-miR-3658
- hsa-miR-4803
- hsa-miR-6799-5p
- hsa-miR-6780a-5p
- hsa-miR-519c-3p
- hsa-miR-650
- hsa-miR-3667-3p
- hsa-miR-4469
- hsa-miR-4492
- hsa-miR-6859-5p
- hsa-miR-93-5p
- hsa-miR-7-5p
- hsa-miR-5001-5p
- hsa-miR-6808-5p
- hsa-miR-6866-5p
- hsa-miR-6741-3p
- hsa-miR-4768-5p
- hsa-miR-20b-5p
- hsa-miR-519a-3p
- hsa-miR-4498
- hsa-miR-3938
- hsa-miR-1237-3p
- hsa-miR-6833-3p
- hsa-miR-3154
- hsa-miR-30b-3p
- hsa-miR-4784
- hsa-miR-4505
- hsa-miR-499a-5p
- hsa-miR-208b-3p
- hsa-miR-149-3p
- hsa-miR-26b-5p
- hsa-miR-5006-3p
- hsa-miR-1827
- hsa-miR-1273h-5p
- hsa-miR-151a-3p
- hsa-miR-4511
- hsa-miR-3612
- hsa-miR-6893-5p
- hsa-miR-3140-3p
- hsa-miR-3190-5p
- hsa-miR-6870-3p
- hsa-miR-335-5p
- hsa-miR-3916
- hsa-miR-6868-3p
- hsa-miR-208a-3p
- hsa-miR-7856-5p
- hsa-miR-1248
- hsa-miR-6801-3p
- hsa-miR-193b-3p
- hsa-miR-3689b-3p
- hsa-miR-4311
- hsa-miR-6873-3p
- hsa-miR-5787
- hsa-miR-4755-5p
- hsa-miR-6809-3p
- hsa-miR-3125
- hsa-miR-1271-5p
- hsa-miR-183-5p
- hsa-miR-3150b-3p
- hsa-miR-7978
- hsa-miR-3124-3p
- hsa-miR-33a-5p
- hsa-miR-7110-3p
- hsa-miR-4694-5p
- hsa-miR-6810-3p
- hsa-miR-6779-5p
- hsa-miR-3689c
- hsa-miR-4287
- hsa-miR-3689a-3p
- hsa-miR-124-3p
- hsa-miR-3675-3p
- hsa-miR-4446-5p
- hsa-miR-339-5p
- hsa-miR-940
- hsa-miR-17-5p
- hsa-miR-519d-3p
- hsa-miR-4435

microRNA set: bone growth (GO:0098868)
